Organism: Homo sapiens
Source: miEAA, miRWalk GO mature

microRNAs (18):
- hsa-let-7b-5p
- hsa-miR-103a-3p
- hsa-miR-107
- hsa-miR-1226-3p
- hsa-miR-155-5p
- hsa-miR-16-5p
- hsa-miR-193b-3p
- hsa-miR-196b-5p
- hsa-miR-21-5p
- hsa-miR-24-3p
- hsa-miR-26b-5p
- hsa-miR-29b-3p
- hsa-miR-31-5p
- hsa-miR-331-3p
- hsa-miR-34a-5p
- hsa-miR-454-3p
- hsa-miR-484
- hsa-miR-615-3p

microRNA set: GO0043043 peptide biosynthetic process
